Merkel cell - Large Intestine
Homo sapiens, Enrichr library HuBMAP ASCTplusB augmented 2022

Set type: marker genes of a cell type
Resource: https://hubmapconsortium.github.io/ccf-asct-reporter/

Genes (103):
RP11-290L1.6 RP11-293F5.8 RP11-285A15.1 RP11-274B21.2 RP11-288G3.4 RP11-288K12.1 RP11-284H12.1 RP11-281J9.1 RP11-272L13.4 RP11-290L1.7 RP11-273P3.1 RP11-288C17.3 RP11-281B1.2 KRT20 RP11-274E6.1 RP11-286H14.1 RP11-270C12.3 SYP RP11-281O15.2 RP11-274B21.3 RP11-28B23.1 RP11-283C24.2 RP11-274B21.4 RP11-270F18.2 RP11-271K11.5
RP11-293A21.2 RP11-272P10.3 RP11-281H11.2 RP11-272L13.2 RP11-272M24.2 RP11-294C11.1 RP11-270L13.1 RP11-282M24.1 RP11-282M16.1 RP11-289E15.1 RP11-285M22.2 RP11-287F9.1 RP11-281P11.1 RP11-290L7.3 RP11-293B20.2 RP11-281O15.7 RP11-289I10.2 RP11-294C11.3 RP11-293B7.1 RP11-271K11.6 RP11-284B18.3 RP11-289I10.3 RP11-287D1.3 RP11-28P17.3 RP11-270M14.1
RP11-288E14.2 RP11-290I21.2 RP11-272G22.1 RP11-272G22.3 RP11-281O15.5 RP11-287J9.1 RP11-274B18.3 RP11-290H9.2 RP11-272G22.2 RP11-289A15.1 RP11-290L7.5 RP11-290P14.2 RP11-291O7.1 RP11-292K15.1 RP11-274B21.5 RP11-288D15.1 RP11-294C11.10 RP11-274B21.12 RP11-284L19.1 RP11-274J15.2 RP11-286H14.4 RP11-293D9.2 RP11-270B14.1 RP11-291L22.9 RP11-294C11.11
RP11-288H12.3 RP11-291C6.1 RP11-292B8.2 RP11-290D2.5 RP11-271C24.3 RP11-288C17.1 RP11-286B5.1 RP11-272J7.6 RP11-271K11.1 RP11-291H24.1 RP11-274B21.1 RP11-274E7.1 RP11-293K19.1 RP11-292I17.1 RP11-290L1.4 RP11-274B21.13 RP11-28O3.1 RP11-286H14.2 CHGA RP11-293G6__B.8 RP11-274E7.2 RP11-292K15.2 RP11-289K10.1 RP11-293I14.2 RP11-286N22.8
RP11-290O12.1 RP11-291L19.1 RP11-288G3.3
